spermatoproteasome complex
Homo sapiens, Harmonizome dataset GO Cellular Component Annotations 2025

A proteasome specifically found in mammalian testis. Contains the proteasome activator PA200 in the regulatory particle, and beta1i, beta2i, beta5i and/or alpha4s in the core (20S) subunit. Beta1i, beta2i and beta5i are inducible catalytic subunits, closely related to beta1, beta2 and beta5. Alpha4s is a sperm-specific 20S subunit, but unlike other alternative 20S subunits alpha4s lies in the outer alpha-ring and lacks catalytic activity. (Gene Ontology, GO_1990111)

Link: http://amigo.geneontology.org/amigo/term/GO:1990111
Set type: cellular component
Association: gene-cellular component associations from curated gene annotations
Measurement: association by literature curation

Genes (5):
PSMA8, PSMB10, PSMB8, PSMB9, PSME4
